Organism: Drosophila melanogaster
Source: GTRD 18.06
Method: at least one ChIP-seq meta-cluster of the factor in the promoter, -1000 to +100 bp from the transcription start site

Bound genes (2):
- Pyroxd1 (Pyridine nucleotide-disulfide oxidoreductase domain 1)
- CG10747 (uncharacterized protein)

Factor: CG4318 (uncharacterized protein)
